Organism: Homo sapiens
Source: Enrichr library Virus-Host PPI P-HIPSTer 2020
Set type: human proteins that interact, or are predicted to interact, with a virus or viral protein
Resource: http://phipster.org/

Genes (46):
APP, ARHGEF4, ATM, BRCA1, CCNB1, CD8A, CSNK2A1, DPPA5, EGFR, ELAVL1, ESR1, EZR, FN1, GRB2, GSTP1, HDLBP, HNRNPK, IGF2BP1, IGF2BP3, ITGA4, LILRB1, MSN, OOEP, PCBP1, PCBP2,
PDIA2, PFAS, RAD23B, RB1, RBL1, RBL2, SMAD3, SQSTM1, SRC, STAT1, STAT3, SUMO1, SUMO2, TARS1, TP53, TRIM28, TXN, UBC, UBD, VARS1, VCAM1

Gene list: Human papillomavirus FA75/KI88-03 E7 protein (gene: E7)
